# serotonin-activated cation-selective channel complex

Organism: Rattus norvegicus
Source: Gene Ontology annotations
Aspect: cellular component
Evidence codes: IBA biological aspect of ancestor; ISO sequence orthology

A protein complex which is capable of serotonin-activated cation-selective channel activity. Mainly found in pre- and postsynaptic membranes of the brain and gastrointestinal tract. Depending on its location it transports Ca2+, Mg2+, Na+ or K+. It is always a pentamer, containing at least the 5HT3A subunit forming 5HT3A homopentamers or 5HT3A/B heteropentamers. In human, 5HT3A/C, A/D and A/E heteropentamers also exist.

Genes annotated directly (2):
- Htr3a (5-hydroxytryptamine receptor 3A): part of, IBA; ISO
- Htr3b (5-hydroxytryptamine receptor 3B): part of, IBA; ISO

Identifier: GO:1904602
Synonyms: 5-HT-3 receptor complex; 5-HT3 receptor complex; 5-hydroxytryptamine receptor 3 complex; 5HT3 receptor complex
Parent terms: is a cation channel complex; is a serotonin receptor complex; is a neurotransmitter receptor complex
